GCM1 (GCM transcription factor 1)
Homo sapiens, ChEA3 tissue library, osteoblast

Content: genes co-expressed with the factor in samples of this tissue

Co-expressed genes (300):
SLC25A48 CELF4 AC004386.4 KLLN FAM110D GRIA4 LRTM1 FFAR2 ELAVL3 HMGN1P14 AC008686.1 ADRB1 ABC7-42418200C9.1 TBR1 MTHFD2P1 MSI1 MINAR2 CELF5 CDH19 RP11-350G24.2 DPP6 FOXB1 PPM1N RPS3AP46 OPRK1
FGF8 HNF1B RP11-43P5.1 ADAMTS18 RP11-93O17.2 RP11-113I24.1 NOVA1 CRB1 SCUBE1 NIFKP4 CEACAMP10 EEF1A1P31 AC091493.1 RPGRIP1 CHST5 SLC22A9 LILRB1 GRM3 ZPR1P1 EFR3B OR8B5P NMUR2 IFNL3P1 TEDDM1 CUBNP2
SPRR2A MORC1 RP11-241F15.9 OOSP2 GPR85 CFL1P7 CTD-2309H9.4 GSTA11P QTRT1P1 RP11-790I12.4 TRBV24OR9-2 AICDA CYLC1 MTATP6P31 OR4C15 RP11-131O15.2 AC063979.1 ALG1L14P APOOP4 ARF4P4 ASH2LP1 B4GALNT2P1 BNIP3P23 CCNHP1 CFTRP1
CTD-2049O17.1 MRPS35P2 MTCYBP11 NDUFS5P2 OR13C5 OR2L6P OR2V1 OR5H7P RBM48P1 RP11-210L7.1 RP11-265D20.1 RP11-325O24.1 RP11-342A23.1 RP11-440D17.2 RP11-585K6.2 RP11-856M7.7 MEMO1P4 BCDIN3D IL36B GUCA1C DCDC2C AC018512.1 OOSP1 CLEC19A C3orf85
RP13-977E11.1 IL1RAPL1 MOSPD1 IL36RN ZNF66 TRBV30 TFEC IL36A SPANXN3 RALA PGAM1P1 SOX17 RP11-383B24.3 CYP11B2 FABP5P3 HTR2C OR9I2P CNOT4P1 RP11-419M24.4 UBTFL9 AC009518.3 RP11-84O12.3 ADAMDEC1 RAP1GAP VDAC1P10
RP11-299H22.3 HSPD1P14 SIX3 PNLIPRP3 RP11-529A4.4 SLC45A2 FBXL16 RP11-628J14.1 MTHFD2P3 RP11-407A16.1 MTND4P5 GPR35 NOVA2 KCNA3 ANKS1B PAX5 RP11-261B23.1 RP11-93L14.1 ODAPH SERPINA9 MIR9-1HG RP11-747H12.1 DIRC1 CEACAMP7 RP1-253B10.1
TRIM51HP SIGLEC9 KCTD4 VIPR1 SNX10 MTCO1P12 AC073055.2 MTCO3P24 AKR1C5P AC009237.17 AC009238.7 AC010731.4 RP5-928E24.4 TM4SF19 FRG2MP CXCL9 HAO1 PCDHA13 SMCO3 CTD-2320J21.1 PSG2 RPL17P12 ENTHD1 LRRN3 SOD1P2
SIGLEC6 OR4A16 THEM7P RP11-521D12.4 SOD1P3 IMMP1LP2 SUPT20HL2 HCN4 CD3G RRAGD CTD-2285G11.1 KRTAP2-4 RP11-151H2.1 KIF1A MUC7 SERPINB2 PPP2R2C ATP8A2 SLCO2B1 NR3C2 RP11-109G23.1 SEC63P2 NAP1L2 RP1-34L19.1 UTS2
KCNA2 CDHR1 RIPPLY3 RP11-126O22.5 AC018892.3 PPFIA3 OR13G1 ZNF286B LY96 RP11-178H8.3 EPHX4 SERPINA12 TMPRSS11B FTH1P6 AC073387.2 STOX2 DBX1 SEZ6 ANKRD34B SCG2 MARCHF11 DDX39BP2 AC023347.2 XRCC4 SIGLEC18P
NXNP1 AC073135.7 SEPTIN14P13 SEPTIN14P3 SEPT14P9 SULT1A1 CTD-2028E8.1 BEX1 OR10J3 LCP1 NRK SELENOT GIPC2 SYCP3 RSL24D1P9 MS4A2 SPANXB1 COL6A6 MPZL3 RP3-455H14.1 ATP6V1E1 PLA2G1B RP11-59E19.3 RAB6D SCIN
RGS3 HMGB3P8 HS3ST2 ATP6V0E1 CTTNBP2 CYSTM1 P2RY10 PGAM1P4 CTD-2062F14.2 ATP6V0D2 RXFP3 GPR27 CCRL2 SP140 RP11-1396O13.2 ABCB10P4 KCTD8 NALF2 SNURF LYPD4 SLITRK2 P2RY13 OR9Q1 BATF BICDL1
RPL21P135 KLF2P3 NANOGP7 FOLR3 KCNJ3 ADCY5 LYSET PPIAL4G TMEM132C RP11-38O23.4 RP11-1281K21.1 CYB561A3 PNPLA3 NBEAP1 PAK5 RP11-217O12.1 PCDH17 SLC6A13 ATP6V1D SLC25A3P1 CEACAMP11 TCEAL8 P2RY1 PNMA6A SLC17A6
